GO term: RNA polymerase I general transcription initiation factor activity
Species: Drosophila melanogaster
Database: Gene Ontology annotations
Description: A general transcription initiation factor activity that contributes to transcription start site selection and transcription initiation of genes transcribed by RNA polymerase I. Factors required for RNA polymerase I transcription initiation include upstream activation factor (UAF), core factor (CF), TATA binding protein (TBP) and RRN3. In all species characterized, RNA polymerase I transcribes a large polycistronic transcript that is processed into several mature rRNAs (3 or 4 depending on the species), including the large subunit rRNA (28S in humans), the small subunit rRNA (18S in humans), as well as one or two additional smaller rRNAs (the 5.8S rRNA in humans). In most species, this large rRNA transcript is the sole product of RNA polymerase I. However there are rare exceptions, such as Trypanosoma brucei, where RNA polymerase I also transcribes certain mRNAs.
Identifier: GO:0001181
Synonyms: general RNA polymerase I transcription factor activity; RNA polymerase I transcription general initiation factor activity
Parent terms: is a general transcription initiation factor activity
Aspect: molecular function
Evidence codes: IBA biological aspect of ancestor; IEA electronic annotation

Genes annotated directly (1):
- Tif-IA (Tif-IA): contributes to, IBA | enables, IEA
